# HIST1H2BL

Organism: Homo sapiens
Source: miEAA, miRTarBase mature

microRNAs (17):
hsa-miR-4766-5p, hsa-miR-877-5p, hsa-miR-5693, hsa-miR-760, hsa-miR-4507, hsa-miR-146a-3p, hsa-miR-1276, hsa-miR-4481, hsa-miR-8057, hsa-miR-6839-3p, hsa-miR-1238-5p, hsa-miR-6822-3p, hsa-miR-3940-5p, hsa-miR-320a-3p, hsa-miR-4758-5p, hsa-miR-98-5p, hsa-miR-4745-5p
